Organism: Drosophila melanogaster
Source: FlyBase phenotype annotations (phenotypic class, or the anatomical structure affected)

Genes whose perturbation gives this phenotype (2):
- l(2)k07403 (lethal (2) k07403): l(2)k07403<k07403> PMID:9491068
- RpS23 (Ribosomal protein S23): RpS23<R67K> (cell autonomous, somatic clone - tissue specific) PMID:33495632

Further genes annotated to more specific terms (7):
CCT4, cg, ci, ds, hh, ptc, stg

Phenotype: imaginal disc anterior compartment
Anterior compartment of an imaginal disc. During growth of the disc, cells of an anterior compartment do not cross into a posterior compartment. With the exception of the eye-antennal disc, the boundary between these two compartments is defined at the time of disc specification by a parasegment boundary running through the disc anlage.
Identifier: FBbt:00007109
Parent terms: is a developmental compartment; part of imaginal disc
Child terms with annotated genes: leg disc anterior compartment (1); dorsal thoracic disc anterior compartment (4); eye disc anterior compartment (2)
